Organism: Homo sapiens
Source: Harmonizome dataset Pathway Commons Protein-Protein Interactions
Set type: interacting protein
Association: protein-protein associations from low-throughput or high-throughput protein-protein interaction data
Measurement: association by data aggregation

Genes (14):
AGL, AR, EP300, HDAC3, IL36RN, JPH1, KPNB1, KRT10, NHERF2, PAEP, SMAD3, SP1, WDR5, ZNF208

Set: SRY
sex determining region Y. This intronless gene encodes a transcription factor that is a member of the high mobility group (HMG)-box family of DNA-binding proteins. This protein is the testis-determining factor (TDF), which initiates male sex determination. Mutations in this gene give rise to XY females with gonadal dysgenesis (Swyer syndrome); translocation of part of the Y chromosome containing this gene to the X chromosome causes XX male syndrome. [provided by RefSeq, Jul 2008] (NCBI Entrez Gene Database, 6736)
Link: http://www.ncbi.nlm.nih.gov/gene/6736
